19552798-S1
Homo sapiens, Harmonizome dataset GeneSigDB Published Gene Signatures

Study: PMID:19552798
Link: http://genesigdb.org/genesigdb/signaturedetail.jsp?signatureId=19552798-S1
Set type: PubMedID
Association: gene-PubMedID associations by PubMedID of publication reporting gene signature
Measurement: association by data aggregation

Genes (16):
CDC6, PLEKHB2, STX3, GRB7, QPRT, ERBB2, FHOD1, AKR1A1, CNTNAP2, PSMC5, BIK, TCAP, CYB561, CFAP251, ABCC3, GALE
